# dUMP kinase activity

Organism: Candida albicans SC5314
Source: Gene Ontology annotations
Aspect: molecular function
Evidence codes: IBA biological aspect of ancestor

Catalysis of the reaction: ATP + dUMP = ADP + dUDP.

Genes annotated directly (1):
- CAALFM_C111790WA (bifunctional thymidylate/uridylate kinase): enables, IBA

Identifier: GO:0120136
Synonyms: ATP:dUMP phosphotransferase activity; deoxyuridine monophosphate kinase activity; dUMP-kinase activity
Parent terms: is a deoxynucleoside phosphate kinase activity, ATP as phosphate donor
